# angiotensin-activated signaling pathway

Organism: Sus scrofa
Source: Gene Ontology annotations
Aspect: biological process
Evidence codes: IBA biological aspect of ancestor; IEA electronic annotation

A G protein-coupled receptor signaling pathway initiated by angiotensin II binding to its receptor on the surface of a target cell, and ending with the regulation of a downstream cellular process, e.g. transcription.

Genes annotated directly (2):
- AGT (angiotensinogen): involved in, IBA; IEA
- AGTR1 (angiotensin II receptor type 1): involved in, IBA; IEA

Genes annotated directly: involved in, IEA (6):
SRC, PLA2G2A, CAMK2A, AGTRAP, AGTR2, ACE

Further genes annotated to more specific terms (1):
MAS1

Identifier: GO:0038166
Synonyms: angiotensin II-mediated signaling pathway; angiotensin receptor signaling pathway
Parent terms: is a G protein-coupled receptor signaling pathway; part of cellular response to angiotensin
Child terms with annotated genes: phospholipase C-activating angiotensin-activated signaling pathway (2)
